# PMC9052432-szac008 Suppl Supplementary Table s3.docx-30-IRF1 IRF1

Organism: Homo sapiens
Source: Enrichr library Rummagene transcription factors
Set type: gene sets mined from supplementary tables of open-access papers
Resource: https://rummagene.com/

Genes (55):
CDKN1A RAB25 NFKBIZ CDKN2A EZR PSMB8 TUBA1C CEBPD EPCAM SPATS2L ANXA3 MYL9 RHOC AHNAK SPINT2 CD9 S100A16 LITAF LGALS3BP CDH6 CFI UBE2H ADGRF1 FTH1 PLAU
STAT1 PLSCR1 H2AJ ATP6V0E1 ARPC3 ERP27 IFI44L PPIC ANXA5 LIMA1 TXNIP CGNL1 CDKN2B YWHAB DHRS3 CALD1 GRN CSRP1 TRAM1 CYB5A SPINT1 GLRX TM4SF1 FXYD3 DUSP1
RGS5 VMP1 MAL2 HCFC1R1 CCDC198

Study: PMC9052432
